Intra-Golgi Traffic R-HSA-6811438
Homo sapiens, Enrichr library Reactome 2022

Set type: genes taking part in a curated pathway
Resource: https://reactome.org/download-data

Genes (42):
- ALPP (alkaline phosphatase, placental)
- BET1L (Bet1 golgi vesicular membrane trafficking protein like)
- COG1 (component of oligomeric golgi complex 1)
- COG2 (component of oligomeric golgi complex 2)
- COG3 (component of oligomeric golgi complex 3)
- COG4 (component of oligomeric golgi complex 4)
- COG5 (component of oligomeric golgi complex 5)
- COG6 (component of oligomeric golgi complex 6)
- COG7 (component of oligomeric golgi complex 7)
- COG8 (component of oligomeric golgi complex 8)
- CUX1 (cut like homeobox 1)
- CYTH1 (cytohesin 1)
- CYTH2 (cytohesin 2)
- CYTH3 (cytohesin 3)
- CYTH4 (cytohesin 4)
- GOLGA8B (golgin A8 family member B)
- GOLIM4 (golgi integral membrane protein 4)
- GOSR1 (golgi SNAP receptor complex member 1)
- GOSR2 (golgi SNAP receptor complex member 2)
- MAN1A1 (mannosidase alpha class 1A member 1)
- MAN1A2 (mannosidase alpha class 1A member 2)
- MAN1C1 (mannosidase alpha class 1C member 1)
- MAN2A1 (mannosidase alpha class 2A member 1)
- MAN2A2 (mannosidase alpha class 2A member 2)
- NAPG (NSF attachment protein gamma)
- NAPSA (napsin A aspartic peptidase)
- NSF (N-ethylmaleimide sensitive factor, vesicle fusing ATPase)
- RAB30 (RAB30, member RAS oncogene family)
- RAB33B (RAB33B, member RAS oncogene family)
- RAB36 (RAB36, member RAS oncogene family)
- RAB39A (RAB39A, member RAS oncogene family)
- RAB41 (RAB41, member RAS oncogene family)
- RGPD1 (RANBP2 like and GRIP domain containing 1)
- RIC1 (RIC1 partner of RAB6A GEF complex)
- SNAP29 (synaptosome associated protein 29)
- STX16 (syntaxin 16)
- STX5 (syntaxin 5)
- STX6 (syntaxin 6)
- TRIP11 (thyroid hormone receptor interactor 11)
- VPS45 (vacuolar protein sorting 45 homolog)
- VTI1A (vesicle transport through interaction with t-SNAREs 1A)
- YKT6 (YKT6 vesicular SNARE protein)
